Gene set: Astrocytes in Eye
Species: Homo sapiens
Database: Enrichr library Descartes Cell Types and Tissue 2021
Set type: marker genes of a cell type
Resource: https://descartes.brotmanbaty.org/bbi/human-gene-expression-during-development/

Genes (85):
RNU6-888P, TNC, HLA-DOA, DLEU2L, RIMS4, AQP4, RNU7-47P, CYP2B6, GDF10, TIMP4, KHK, GATA4, TP53TG5, MIR296, ZIC1, NAP1L1P2, WFDC3, PAX5, ACSM1, RN7SKP124, ARSL, CLEC18B, TRBC2, FXYD2, GC,
WIF1, NCAM1-AS1, ABCA11P, SOX3, LMO3, ZIC4, ELOVL2-AS1, GINS3, CLYBL, FMO1, SPINK13, TM4SF4, DCLK1, PRORSD1P, PAPOLB, RNU1-67P, RNU6-1331P, SCRG1, NKX6-1, GDF5, RPP40, ZNF295-AS1, NLRP8, SIM2, RNU6-545P,
CDC20B, CST3, GALNTL5, ADAMTS3, OTOG, PAX2, MUC12, KCNJ16, H1-1, PAX8, FCF1P7, SEPTIN7P9, MLC1, RN7SKP292, DAZL, RBM20, ALDH1L1, ADGRG3, OCM, TNFRSF11B, HNRNPKP3, PLAAT5, SLC26A4, CYP19A1, RN7SL552P,
NBPF15, ANGPTL4, SLC9A3, HMCN2, GFAP, RN7SL749P, SCNN1B, PRKX-AS1, CDRT4, KCNMB2
